Transcription factor: HNF1B (HNF1 homeobox B)
Species: Homo sapiens
Database: ChEA3 tissue library, cervix
Content: genes co-expressed with the factor in samples of this tissue

Co-expressed genes (300):
CELF5, NOVA1, HMGN1P14, FAM76A, PSG2, UBTFL11, AC004386.4, ZNF66, OPRK1, MYO3B, SLC25A48, GNPTAB, CDKL1, RP11-325O24.5, IL1RAPL1, CTD-2062F14.2, LLNLF-187D8.1, DCLRE1C, AC091493.1, GCM1, GPR35, RPS2P45, USF1, MIR9-1HG, SYCP3,
ELAVL3, PPIAL4G, SPATA4, SERAC1, BAG4, GRIA4, LMO3, RPS3AP46, AMER3, RAB12, LRRC4C, CD3G, AC083899.1, CACNA1E, AC008686.1, ABC7-42418200C9.1, ADRB1, GBP1P1, FAM110D, RP11-820K3.2, ZNF578, AC074141.3, TBR1, LRRC37A, ADAMTS18,
PPIL6, EMCN, PPARA, ZSWIM1, BTBD7P1, NIFKP4, SLC26A4, DPP6, TCEANC, RP11-345J4.3, SIX3, ZNF284, LRRC19, PAX5, RP11-154D6.2, SRGAP2B, SCUBE1, BROX, CACNA1A, FOXB1, ZNF333, ENPP1, CNDP1, KRT18P36, OR2A2,
HMGB3P24, RP11-638L3.4, BCLAF1P2, CT45A9, HABP2, RND2, DNAJB5P1, RNF5P1, ATP5MC2P4, CT45A8, RP11-788M5.3, AFMID, RP1-34L19.1, MYADML, ZNF683, RP5-994D16.11, GAPDHP68, DOK2, HMGN1P16, CBX3P9, FOXJ1, RP1-203P18.1, EMX2, RPSAP6, KCNMB4,
RIPPLY3, PDILT, ATP8A2, GPLD1, TRIM67, C9orf78, RP11-1021N1.1, POU2F3, HTATSF1P1, RP11-350G24.2, MIGA1, IRX2, GNRHR2P1, RP5-928E24.4, FBXL17, ZNF385D, CTC1, RP11-475E11.9, FKBP9P1, MED15P9, PCNX2, PPM1N, MTX1LP, FAM234B, F8A2,
GPM6B, RPL7AP66, KLHDC1, KBTBD7, PAK5, ARHGAP44, RHD, AC005086.2, PDE11A, CCNDBP1, MS4A10, SHROOM1, ASPRV1, GLDN, ADCY9, LYPD4, GLRA1, RP11-628J14.1, RP4-569D19.5, ANKRD13D, TPI1P1, TRIM72, CPEB1, GNG3, ADAM5,
ITPRIPL1, USP27X, NKX3-1, ZNF792, GDF5, GDPGP1, KB-1980E6.2, CTD-2521M24.13, ICA1L, CELF4, ZNF286B, SLITRK1, ABC13-48559800H2.1, ITGAD, RP11-266L9.1, KLK2, ZNF483, SLC25A42, PIGX, NUDT4B, NUDT4P2, ALG14, DAW1, CACNA1D, SLC4A1,
IPO8P1, RND1, ZNF285, EFR3B, U2AF1L4, CNR2, ZNF75A, SFI1, MEMO1, AC006509.7, FAM124A, SYCE1L, CALHM1, ZBTB20, ASGR1, FGF8, SLC60A2P1, SHANK1, SHOX, RP11-29H23.5, KLK7, CCNC, ANKS4B, ZNF570, MDGA2,
ZC2HC1C, RP11-717K11.2, RP11-451G4.2, AC002310.17, MIXL1, FAM178B, RP11-362F19.2, RAB2B, MS4A4E, KLHL30, CEBPZOS, COMP, KCNT1, CCL26, GPATCH2, MAST3, SULT1A1, SLC22A2, CTD-2165H16.3, AC000367.1, LIN52, AC013470.6, NOVA2, SAMD12, STAG2,
CD180, PMF1-BGLAP, KXD1, MSX1, RP11-483G21.3, BTN3A2, PARD6B, EIF4BP7, PRCP, NEUROD1, DPF3, PCDHGB6, CT55, KLLN, CDH7, SLC18A1, ERBB3, SLC15A1, DNAH2, CTD-3105H18.18, CDH4, RBFOX3, ZNF610, SCRG1, NEK5,
ZNF688, METTL16, KLHL33, RP11-503N18.5, TLK1, RP11-349N19.2, ZNF514, SLC41A2, SLITRK4, DAPL1, MMACHC, RP11-288C17.1, TTC39C, STK31, RSRC1, PRR15L, SARDH, MUC17, NOX4, CRPPA, GFAP, POPDC2, RIMKLBP1, CDC42SE1, RHOXF2B,
CFAP157, RP11-24B13.2, TSPOAP1, RP11-93O17.2, FOXP2, FAM117A, RP11-354K4.1, RNF122, C16orf54, MOGAT3, CNKSR2, TPSB2, RNASEH2B, HP, SLC35G5, ZSCAN4, PCDHB1, MON1B, SLC5A5, SPMIP5, KLHL34, SLC36A3, SLC23A3, RNASEH1, CNGB1
